Regulator: Srrm1 (serine/arginine repetitive matrix 1)
Species: Mus musculus
Database: RegNetwork

Targets (6):
Ddx39b Rnps1 Rbm8a Cstf1 Foxp3 Cdk9
